Short Stature, Developmental Delay, and Congenital Heart Defects
Homo sapiens, Rat Genome Database disease ontology annotations

Identifier: DOID:9008862
Synonyms: SDDHD; TKT deficiency; transketolase deficiency
Parent terms: is a congenital heart disease; is a Dwarfism; is a Developmental Disabilities
Evidence codes: IAGP association of genotype and phenotype

Genes annotated directly (1):
- TKT (transketolase): IAGP from ClinVar; IAGP from OMIM; IAGP from ClinVar PMID:25741868; 1 more
